Set: ptprn
Organism: Homo sapiens
Source: Harmonizome dataset GeneRIF Biological Term Annotations
Set type: biological term
Association: gene-biological term associations from literature-supported statements describing functions of genes
Measurement: association by literature curation
protein tyrosine phosphatase, receptor type, N. The protein encoded by this gene is a member of the protein tyrosine phosphatase (PTP) family. PTPs are known to be signaling molecules that regulate a variety of cellular processes including cell growth, differentiation, mitotic cycle, and oncogenic transformation. This PTP possesses an extracellular region, a single transmembrane region, and a single catalytic domain, and thus represents a receptor-type PTP. This PTP was found to be an autoantigen that is reactive with insulin-dependent diabetes mellitus (IDDM) patient sera, and thus may be a potential target of autoimmunity in diabetes mellitus. Alternate splicing results in multiple transcript variants.[provided by RefSeq, Dec 2010] (NCBI Entrez Gene Database, 5798)

Genes (8):
- TGIF1 (TGFB induced factor homeobox 1)
- PTPRN (protein tyrosine phosphatase receptor type N)
- TOB1 (transducer of ERBB2, 1)
- CCL2 (C-C motif chemokine ligand 2)
- GUCY2C (guanylate cyclase 2C)
- GREB1 (growth regulating estrogen receptor binding 1)
- IL2 (interleukin 2)
- TMCO5A (transmembrane and coiled-coil domains 5A)
